microRNA set: GO0048015 phosphatidylinositol mediated signaling
Species: Mus musculus
Database: miEAA, miRWalk GO mature

microRNAs (22):
mmu-let-7b-5p, mmu-miR-133a-3p, mmu-miR-149-5p, mmu-miR-155-5p, mmu-miR-15a-5p, mmu-miR-181a-5p, mmu-miR-1a-3p, mmu-miR-219a-5p, mmu-miR-223-3p, mmu-miR-24-3p, mmu-miR-26a-5p, mmu-miR-297a-5p, mmu-miR-30e-5p, mmu-miR-324-3p, mmu-miR-340-5p, mmu-miR-34b-5p, mmu-miR-362-5p, mmu-miR-425-5p, mmu-miR-541-5p, mmu-miR-758-3p, mmu-miR-7b-5p, mmu-miR-9-5p
